GO term: positive regulation of insulin secretion
Species: Danio rerio
Database: Gene Ontology annotations
Description: Any process that activates or increases the frequency, rate or extent of the regulated release of insulin.
Identifier: GO:0032024
Synonyms: up regulation of insulin secretion; up-regulation of insulin secretion; upregulation of insulin secretion
Parent terms: is a positive regulation of protein secretion; is a regulation of insulin secretion; is a positive regulation of peptide hormone secretion
Regulates: positively regulates insulin secretion
Child terms with annotated genes: positive regulation of insulin secretion involved in cellular response to glucose stimulus (3)
Aspect: biological process
Evidence codes: IBA biological aspect of ancestor; IEA electronic annotation; ISS sequence or structural similarity

Genes annotated directly (6):
- aacs (acetoacetyl-CoA synthetase): involved in, IBA
- gck (glucokinase (hexokinase 4)): involved in, IEA
- mcu (mitochondrial calcium uniporter): involved in, ISS
- si:ch211-132f19.7 (si:ch211-132f19.7): involved in, IEA
- si:dkey-206f10.1 (si:dkey-206f10.1): involved in, IEA
- si:dkey-211g8.9 (si:dkey-211g8.9): involved in, IBA

Further genes annotated to more specific terms (3):
gcgb, gcga, rfx6
